Organism: Danio rerio
Source: FishEnrichr library GO Biological Process GeneRIF Predicted zscore
Set type: genes predicted for the term from their co-expression with genes already linked to it

Genes (77):
ak2 aqp1a.1 arf1 arl6ip1 blvrb cap1 cd164 cdk1 cebp1 cebpa cxcr4b egfl7 eif3ha entpd1 erg fam53b fgf10a fli1 flna flt4 gadd45ab gata1a gfi1b glrx2 hbaa1
heatr1 hlx1 hoxd4a ifi30a igfbp1a ilk inpp5d jak2a lbr lmo2 mmp25b mpx msna myb myh11a naca nme2b.1 pak2a pcna pitpnaa pmm2 prim1 ptbp1a ptpn6 rab1ab
rab5c rac2 rap1b rbm24a rpl22 rpl22l1 rpl3 rpl36 runx1 scinlb selenoh selp slc11a2 snx5 spi1b stab2 swap70b tal1 tgfb1b tlr5a tlr5b tmem88a tnfrsf1a tspan36 vegfc
wasb ybx1

Gene set: regulation of primitive erythrocyte differentiation (GO:0010725)
